Organism: Homo sapiens
Source: ChEA3 tissue library, liver
Content: genes co-expressed with the factor in samples of this tissue

Co-expressed genes (300):
RPAP3, NCBP1, ZFR, SENP1, NUDT21, GTF3C4, NUP160, CBX3, ZBTB6, XPO1, FBXO45, POLA1, E2F3, CPSF6, ZWILCH, SPDL1, FANCB, CLHC1, ICE1, HNRNPR, IPO7, RFWD3, ZBTB34, CSE1L, GART,
ZNF594, RBBP4, CCDC14, DCAF16, SMC3, CCT8, MATR3, DCLRE1B, NAA25, MSH2, PMS2, NDC1, CKAP5, NPM1, MRE11, CNTF, STIL, UBXN7, C5orf22, TOPBP1, ZNF146, EPRS1, PTBP3, GMPS, SRSF1,
U2SURP, HNRNPK, DNM1L, MASTL, DBF4, AUNIP, PDCL, ZFP91, AHCTF1, SET, DCAF17, CCT6A, KIAA0753, DHX9, USP1, POLR2M, SF3B3, ERI1, CDC7, DHX40, EXO1, RPL6, IQCB1, FUBP1, CCP110,
HAUS6, STRN, NEDD1, SYNCRIP, PPP6C, EIF4B, TRIP13, ANKRD27, PRKCI, PARPBP, DDX20, LIN9, NOL11, MTMR2, HEATR1, CIP2A, SP1, STRBP, RACGAP1, QSER1, TOP2B, BORA, NCAPD2, TTF2, RAD1,
DNA2, SRSF10, MAPRE1, CEP295, SUZ12, TEX10, GPSM2, VN1R81P, GNPDA2, CAPRIN1, FANCI, RAD18, CPSF2, CEP135, RB1, ZNF510, PHTF2, RAN, RIMKLB, UBA2, GTF2E1, ZC3HAV1L, KIF23, ANAPC5, NEMP1,
DEK, NIPA1, DTL, SLF1, PPP1CC, NOL8, DHX15, RMI1, BRCA1, FIGNL1, CCT5, CHEK1, CENPK, TMED8, KIF11, AP2B1, RFC4, MAP4K5, RAD54B, TEAD1, ERCC6L, SANBR, TICRR, NUP107, EIF2S3,
RRM1, SUPT16H, ANKIB1, SMC2, RBM27, NCAPG2, NUP205, THAP12, ETF1, CEP128, USP32P3, SPIN1, PHF6, COPS2, XPOT, URB2, SPECC1, DPY19L1P1, TARS1, RYK, SCML2, SERBP1, AGTPBP1, COPS3, EZH2,
BRIP1, CENPQ, FAM13B, NAP1L1, ZC2HC1A, NPM1P9, RAD51AP1, G2E3, CDC27, DSN1, CDCA2, HNRNPA1, TNPO1, LMNB1, STRIP2, KIF18A, DDIAS, SMC4, ATF1, CCNT1, EED, SINHCAF, CNOT6, KIF20B, SNW1,
LARS1, NUP133, ARHGAP11A, RNF182, LDLRAD3, MTPN, RPL7A, HNRNPC, CORO1C, OSBPL8, PUS7, BICD2, KCTD9, BAZ1B, HMGN4, CAB39, KIF14, OGFOD1, CDC23, DDX21, ZSCAN12, CAPZA1, WDR3, SMARCA5, NCAPH,
ECT2, SRPK1, GPATCH11, RP11-564D11.3, RFC3, KNTC1, TCERG1, IPO5, SMIM10, NOLC1, CENPI, AP3M1, PABIR2, CSDE1, CENPF, MCM2, RBBP7, TSN, SHCBP1, NOC3L, KIAA1586, RCOR1, INTS2, ZFP62, NUP93,
TCF12, ANAPC1, STK26, CHML, BLM, TNKS2, SOCS4, SCYL2, SP4, PPAT, E2F7, VEZF1, CDC25A, EIF4G2, KPNB1, KHDRBS1, POLR2B, MIS18BP1, NUP43, KIF24, RPLP0, RC3H2, PRPF38A, DCTN4, RAB10,
CDK1, RPSA, NSD3, ABCE1, CKAP2, PAPOLA, POT1, ATP7A, TSR1, TDG, PIERCE2, MTNAP1, GTF2H3, SKA3, VPS41, CPAP, KCNIP4, ABCC4, DPP8, THOC2, FAR1, PURB, GAPVD1, IREB2, CBL

Transcription factor: ZBTB26 (zinc finger and BTB domain containing 26)
